GO0090009 primitive streak formation
Mus musculus, miEAA, miRWalk GO mature

microRNAs (5):
mmu-miR-124-3p, mmu-miR-133a-3p, mmu-miR-149-5p, mmu-miR-1a-3p, mmu-miR-30e-5p
